Organism: Mus musculus
Source: Gene Ontology annotations
Aspect: molecular function
Evidence codes: IBA biological aspect of ancestor; IDA direct assay; IEA electronic annotation; IMP mutant phenotype; ISO sequence orthology; ISS sequence or structural similarity

Genes annotated directly (8):
- Slc16a10 (solute carrier family 16 (monocarboxylic acid transporters), member 10): enables, ISS; IEA; ISO
- Slc16a2 (solute carrier family 16 (monocarboxylic acid transporters), member 2): enables, IDA PMID:31436139; ISS; IBA; ISO; 1 more
- Slc17a4 (solute carrier family 17 (sodium phosphate), member 4): enables, ISS; IEA; ISO
- Slc7a5 (solute carrier family 7 (cationic amino acid transporter, y+ system), member 5): enables, IEA; ISO
- Slc7a8 (solute carrier family 7 (cationic amino acid transporter, y+ system), member 8): enables, IMP (occurs in astrocyte; has target start location external side of plasma membrane; has target end location cytoplasmic side of plasma membrane; has input 3,3',5-triiodo-L-thyronine) PMID:21264952; IDA PMID:26601072; IEA; ISO
- Slco1a5 (solute carrier organic anion transporter family, member 1a5): enables, ISO
- Slco1c1 (solute carrier organic anion transporter family, member 1c1): enables, ISS; IEA; ISO
- Slco4a1 (solute carrier organic anion transporter family, member 4a1): enables, IBA; ISO

GO term: thyroid hormone transmembrane transporter activity
Enables the transfer of thyroid hormones from one side of a membrane to the other. Thyroid hormone are any of the compounds secreted by the thyroid gland, largely thyroxine and triiodothyronine.
Identifier: GO:0015349
Parent terms: is a secondary active transmembrane transporter activity
